Organism: Homo sapiens
Source: miEAA, GO Annotations indirect mature

microRNAs (340):
hsa-let-7a-5p, hsa-let-7b-5p, hsa-let-7c-5p, hsa-let-7d-5p, hsa-let-7e-5p, hsa-let-7f-5p, hsa-let-7g-5p, hsa-let-7i-5p, hsa-miR-1-3p, hsa-miR-100-3p, hsa-miR-101-3p, hsa-miR-103a-2-5p, hsa-miR-105-5p, hsa-miR-106a-3p, hsa-miR-106b-5p, hsa-miR-1178-5p, hsa-miR-1197, hsa-miR-1207-5p, hsa-miR-122-5p, hsa-miR-124-3p, hsa-miR-125a-5p, hsa-miR-126-5p, hsa-miR-1271-5p, hsa-miR-1275, hsa-miR-1277-5p,
hsa-miR-128-3p, hsa-miR-129-5p, hsa-miR-1299, hsa-miR-130b-3p, hsa-miR-1321, hsa-miR-1323, hsa-miR-134-3p, hsa-miR-135a-5p, hsa-miR-135b-5p, hsa-miR-1468-3p, hsa-miR-148b-5p, hsa-miR-149-3p, hsa-miR-155-5p, hsa-miR-17-3p, hsa-miR-17-5p, hsa-miR-181a-5p, hsa-miR-181b-5p, hsa-miR-181c-5p, hsa-miR-181d-5p, hsa-miR-182-5p, hsa-miR-183-5p, hsa-miR-185-5p, hsa-miR-186-5p, hsa-miR-192-5p, hsa-miR-193b-3p,
hsa-miR-193b-5p, hsa-miR-19a-3p, hsa-miR-19b-3p, hsa-miR-202-3p, hsa-miR-208a-5p, hsa-miR-208b-5p, hsa-miR-21-5p, hsa-miR-2114-3p, hsa-miR-215-5p, hsa-miR-216a-3p, hsa-miR-216b-3p, hsa-miR-219a-2-3p, hsa-miR-219b-3p, hsa-miR-221-3p, hsa-miR-222-3p, hsa-miR-2467-5p, hsa-miR-26b-5p, hsa-miR-27a-3p, hsa-miR-27b-3p, hsa-miR-299-3p, hsa-miR-29a-3p, hsa-miR-3074-5p, hsa-miR-30a-3p, hsa-miR-30a-5p, hsa-miR-30b-5p,
hsa-miR-30c-5p, hsa-miR-30d-3p, hsa-miR-30d-5p, hsa-miR-30e-3p, hsa-miR-30e-5p, hsa-miR-3124-3p, hsa-miR-3140-3p, hsa-miR-3141, hsa-miR-3148, hsa-miR-3150b-3p, hsa-miR-3151-5p, hsa-miR-3152-5p, hsa-miR-3157-5p, hsa-miR-3163, hsa-miR-3165, hsa-miR-3175, hsa-miR-3182, hsa-miR-3185, hsa-miR-3195, hsa-miR-32-3p, hsa-miR-323a-5p, hsa-miR-329-3p, hsa-miR-335-3p, hsa-miR-346, hsa-miR-34a-5p,
hsa-miR-34c-5p, hsa-miR-3605-5p, hsa-miR-3606-3p, hsa-miR-3612, hsa-miR-3614-3p, hsa-miR-362-3p, hsa-miR-3667-3p, hsa-miR-3671, hsa-miR-3680-3p, hsa-miR-3681-3p, hsa-miR-3686, hsa-miR-370-3p, hsa-miR-374a-5p, hsa-miR-376a-3p, hsa-miR-376a-5p, hsa-miR-378a-5p, hsa-miR-382-5p, hsa-miR-3910, hsa-miR-3941, hsa-miR-3942-5p, hsa-miR-3944-5p, hsa-miR-3960, hsa-miR-3977, hsa-miR-423-5p, hsa-miR-4270,
hsa-miR-4277, hsa-miR-4297, hsa-miR-4307, hsa-miR-4310, hsa-miR-4317, hsa-miR-4441, hsa-miR-4443, hsa-miR-4447, hsa-miR-4452, hsa-miR-4458, hsa-miR-4467, hsa-miR-4469, hsa-miR-4472, hsa-miR-4481, hsa-miR-4491, hsa-miR-4493, hsa-miR-449a, hsa-miR-449b-5p, hsa-miR-4500, hsa-miR-4504, hsa-miR-450b-5p, hsa-miR-4522, hsa-miR-4524a-3p, hsa-miR-4525, hsa-miR-455-5p,
hsa-miR-4643, hsa-miR-4645-5p, hsa-miR-4649-3p, hsa-miR-4657, hsa-miR-466, hsa-miR-4665-5p, hsa-miR-4668-3p, hsa-miR-4672, hsa-miR-4673, hsa-miR-4685-5p, hsa-miR-4689, hsa-miR-4698, hsa-miR-4703-5p, hsa-miR-4704-5p, hsa-miR-4709-3p, hsa-miR-4719, hsa-miR-4720-3p, hsa-miR-4723-5p, hsa-miR-4724-3p, hsa-miR-4728-5p, hsa-miR-4733-5p, hsa-miR-4739, hsa-miR-4743-5p, hsa-miR-4745-5p, hsa-miR-4753-3p,
hsa-miR-4756-5p, hsa-miR-4760-5p, hsa-miR-4763-3p, hsa-miR-4768-5p, hsa-miR-4782-5p, hsa-miR-4784, hsa-miR-4789-3p, hsa-miR-4795-3p, hsa-miR-4802-5p, hsa-miR-484, hsa-miR-485-5p, hsa-miR-491-5p, hsa-miR-495-5p, hsa-miR-498-5p, hsa-miR-501-3p, hsa-miR-5010-5p, hsa-miR-502-3p, hsa-miR-506-3p, hsa-miR-507, hsa-miR-513a-3p, hsa-miR-513a-5p, hsa-miR-513c-3p, hsa-miR-516b-5p, hsa-miR-5190, hsa-miR-5197-5p,
hsa-miR-545-5p, hsa-miR-548a-3p, hsa-miR-548a-5p, hsa-miR-548ab, hsa-miR-548ad-5p, hsa-miR-548ae-5p, hsa-miR-548aj-5p, hsa-miR-548ak, hsa-miR-548am-5p, hsa-miR-548an, hsa-miR-548ap-5p, hsa-miR-548aq-5p, hsa-miR-548ar-3p, hsa-miR-548ar-5p, hsa-miR-548as-5p, hsa-miR-548at-5p, hsa-miR-548au-3p, hsa-miR-548au-5p, hsa-miR-548av-3p, hsa-miR-548aw, hsa-miR-548ay-5p, hsa-miR-548az-3p, hsa-miR-548b-5p, hsa-miR-548bb-5p, hsa-miR-548c-5p,
hsa-miR-548d-5p, hsa-miR-548e-3p, hsa-miR-548e-5p, hsa-miR-548f-3p, hsa-miR-548f-5p, hsa-miR-548g-3p, hsa-miR-548g-5p, hsa-miR-548h-5p, hsa-miR-548i, hsa-miR-548j-5p, hsa-miR-548n, hsa-miR-548o-3p, hsa-miR-548o-5p, hsa-miR-548p, hsa-miR-548w, hsa-miR-548x-5p, hsa-miR-548y, hsa-miR-557, hsa-miR-5581-5p, hsa-miR-5582-3p, hsa-miR-559, hsa-miR-567, hsa-miR-5684, hsa-miR-569, hsa-miR-5692b,
hsa-miR-5692c, hsa-miR-5698, hsa-miR-5700, hsa-miR-5706, hsa-miR-581, hsa-miR-586, hsa-miR-603, hsa-miR-605-3p, hsa-miR-607, hsa-miR-6077, hsa-miR-6083, hsa-miR-610, hsa-miR-6126, hsa-miR-6134, hsa-miR-615-5p, hsa-miR-624-3p, hsa-miR-625-3p, hsa-miR-625-5p, hsa-miR-6499-3p, hsa-miR-650, hsa-miR-6507-5p, hsa-miR-6514-5p, hsa-miR-6515-3p, hsa-miR-656-3p, hsa-miR-6721-5p,
hsa-miR-6731-5p, hsa-miR-6732-5p, hsa-miR-6734-3p, hsa-miR-6742-5p, hsa-miR-6746-5p, hsa-miR-6754-5p, hsa-miR-6758-3p, hsa-miR-676-5p, hsa-miR-6778-3p, hsa-miR-6785-5p, hsa-miR-6791-3p, hsa-miR-6793-5p, hsa-miR-6796-5p, hsa-miR-6798-5p, hsa-miR-6809-3p, hsa-miR-6819-3p, hsa-miR-6823-3p, hsa-miR-6829-3p, hsa-miR-6832-3p, hsa-miR-6833-3p, hsa-miR-6836-3p, hsa-miR-6837-5p, hsa-miR-6853-3p, hsa-miR-6858-5p, hsa-miR-6868-3p,
hsa-miR-6870-5p, hsa-miR-6874-3p, hsa-miR-6877-3p, hsa-miR-6880-5p, hsa-miR-6881-5p, hsa-miR-6883-5p, hsa-miR-6888-5p, hsa-miR-6893-3p, hsa-miR-6894-5p, hsa-miR-7106-3p, hsa-miR-7111-5p, hsa-miR-7113-5p, hsa-miR-7114-5p, hsa-miR-7154-3p, hsa-miR-7157-5p, hsa-miR-7162-3p, hsa-miR-765, hsa-miR-766-5p, hsa-miR-767-5p, hsa-miR-769-3p, hsa-miR-7704, hsa-miR-7847-3p, hsa-miR-7852-3p, hsa-miR-7853-5p, hsa-miR-7974,
hsa-miR-8061, hsa-miR-8063, hsa-miR-8064, hsa-miR-8070, hsa-miR-8071, hsa-miR-8072, hsa-miR-8074, hsa-miR-8085, hsa-miR-8485, hsa-miR-876-3p, hsa-miR-889-5p, hsa-miR-92a-2-5p, hsa-miR-9500, hsa-miR-96-5p, hsa-miR-98-5p

microRNA set: mRNA transport (GO:0051028)
